GO term: methylmalonyl-CoA mutase activity
Species: Canis lupus familiaris
Database: Gene Ontology annotations
Description: Catalysis of the reaction: (R)-methylmalonyl-CoA = succinyl-CoA.
Identifier: GO:0004494
Parent terms: is a intramolecular transferase activity
Aspect: molecular function
Evidence codes: IBA biological aspect of ancestor; IEA electronic annotation

Genes annotated directly (1):
- MMUT (methylmalonyl-CoA mutase): enables, IEA; IBA
